# mucolipidosis type IV

Organism: Rattus norvegicus
Source: Rat Genome Database disease ontology annotations
Evidence codes: ISO sequence orthology; ISS sequence or structural similarity

A mucolipidosis that is characterized by delayed development and vision impairment that worsens over time.

Genes annotated directly (1):
- Mcoln1 (mucolipin TRP cation channel 1): ISO from OMIM; ISO from ClinVar PMID:10441585; ISS from MouseDO

Identifier: DOID:0080490
Synonyms: ML4; ML IV; Mucolipidosis IV; mucolipidosis type 4; type IV mucolipidoses
Parent terms: is a mucolipidosis
